Organism: Mus musculus (genes given as human orthologs)
Source: Harmonizome dataset MPO Gene-Phenotype Associations
Set type: phenotype
Association: gene-phenotype associations from phenotyping studies of knockout mice
Measurement: association by various assays depending on phenotype

Genes (63):
EDNRB SIX1 PAX3 MYCBP2 PAX7 KIF7 EFEMP2 HLX SNAP25 DMD PBX1 WDR35 ATP2A1 ADAM19 PDGFRA ROBO4 COL6A1 IGHMBP2 LMNB1 ECEL1 FGF10 BARX2 DNASE2 GAB1 RYR1
HOXB4 KL CHAT CAPN3 DES FUZ HADHA NRG1 CHRNG FGFRL1 TGFB1 CACNA1S ZFPM2 MET WT1 CLIP3 SGCG LRP1 NMNAT2 STAC3 FLNC MYT1 MNX1 FBN1 LMNA
SLIT3 TNNT3 MUSK ITGA7 GATA4 DOCK1 FREM1 SOX7 LARGE1 ILF3 TTN LOX MYOG

Gene set: abnormal diaphragm morphology
any structural anomaly of the thin musculomebranous barrier that separates the abdominal and thoracic cavities; these muscles often used for breathing control (Mammalian Phenotype Ontology, MP_0002279)
Link: http://www.informatics.jax.org/searches/Phat.cgi?id=MP:0002279
